# adenine biosynthetic process

Organism: Dictyostelium discoideum
Source: Gene Ontology annotations
Aspect: biological process
Evidence codes: IBA biological aspect of ancestor; ISS sequence or structural similarity

The chemical reactions and pathways resulting in the formation of adenine, 6-aminopurine, one of the five main bases found in nucleic acids and a component of numerous important derivatives of its corresponding ribonucleoside, adenosine.

Genes annotated directly (2):
- purD (phosphoribosylamine-glycine ligase): involved in, IBA
- purN (phosphoribosylglycinamide formyltransferase): acts upstream of or within, ISS

Further genes annotated to more specific terms (1):
aprt

Identifier: GO:0046084
Synonyms: adenine anabolism; adenine biosynthesis; adenine formation; adenine synthesis
Parent terms: is a purine nucleobase biosynthetic process; is a adenine metabolic process
Child terms with annotated genes: adenine salvage (1)
